Organism: Sus scrofa
Source: miEAA, miRBase Chromosomes precursor

microRNAs (36):
ssc-mir-9794 ssc-mir-9786-2 ssc-mir-9786-1 ssc-mir-98 ssc-mir-325 ssc-mir-500 ssc-mir-504 ssc-mir-9809 ssc-mir-532 ssc-mir-2483 ssc-mir-222 ssc-mir-9859 ssc-mir-221 ssc-mir-105-2 ssc-mir-660 ssc-mir-421 ssc-mir-223 ssc-mir-19b-2 ssc-mir-10388 ssc-mir-374a ssc-mir-106a ssc-mir-92a-2 ssc-let-7f-1 ssc-mir-545 ssc-mir-1468
ssc-mir-361 ssc-mir-363-1 ssc-mir-20b-1 ssc-mir-18b ssc-mir-676-1 ssc-mir-224 ssc-mir-105-1 ssc-mir-374b ssc-mir-452 ssc-mir-362 ssc-mir-505

microRNA set: Chromosome X
